urethral obstruction
Xenopus tropicalis, Alliance of Genome Resources disease annotations

Partial or complete blockage in any part of the URETHRA that can lead to difficulty or inability to empty the URINARY BLADDER. It is characterized by an enlarged, often damaged, bladder with frequent urges to void.

Identifier: DOID:12577
Synonyms: obstruction of urethra; urethral obstructions
Parent terms: is a urinary tract obstruction; is a urethral disease
Child terms with annotated genes: bladder neck obstruction (16)
Evidence codes: IEA electronic annotation

Associated genes (8):
- nos1 (nitric oxide synthase 1): marker via orthology, IEA based on Nos1 (Rno)
- mapk1 (mitogen-activated protein kinase 1): marker via orthology, IEA based on Mapk1 (Rno)
- tgfb1 (transforming growth factor beta 1): marker via orthology, IEA based on Tgfb1 (Rno)
- ptger2 (prostaglandin E receptor 2): implicated via orthology, IEA based on Ptger2 (Rno)
- bnc2 (basonuclin zinc finger protein 2): implicated via orthology, IEA based on BNC2 (Hsa)
- cyp19a1 (cytochrome P450 family 19 subfamily A member 1): implicated via orthology, IEA based on CYP19A1 (Hsa)
- gjb2 (gap junction protein beta 2): marker via orthology, IEA based on Gjb2 (Rno)
- gja1 (gap junction protein alpha 1): marker via orthology, IEA based on Gja1 (Rno)

Further genes annotated to more specific terms (15):
adra1a, col1a1, col3a1, eln1, hif1a, htr2a, LOC101731804, LOC116408605, LOC116408897, LOC116408899, mmp7, ngf, nos3, optn, sod2
